Structure: lower urogenital tract of female
Species: Mus musculus
Database: Alliance of Genome Resources curated wild-type expression
Identifier: EMAPA:38161
Parent terms: is a lower urogenital tract
Child terms with annotated genes: upper vagina (95); sinovaginal bulb (100); pelvic urethra of female (279); female lower urogenital tract epithelium (208); female lower urogenital tract mesenchyme (199); female lower urogenital tract muscle (79)
Aspect: anatomical structure

Genes expressed here (11):
- Apobec1 (apolipoprotein B mRNA editing enzyme, catalytic polypeptide 1): (TS25, RNA in situ) PMID:23920106; (TS28, RNA in situ) PMID:23920106
- Apobec2 (apolipoprotein B mRNA editing enzyme, catalytic polypeptide 2): (TS25, RNA in situ) PMID:23920106; (TS28, RNA in situ) PMID:23920106
- Apobec3 (apolipoprotein B mRNA editing enzyme, catalytic polypeptide 3): (TS28, RNA in situ) PMID:23920106; (TS25, RNA in situ) PMID:23920106
- Chd2 (chromodomain helicase DNA binding protein 2): (TS28, RNA in situ) PMID:23920106
- Dnmt3a (DNA methyltransferase 3A): (TS28, RNA in situ) PMID:23920106
- Dnmt3b (DNA methyltransferase 3B): (TS28, RNA in situ) PMID:23920106
- Srd5a2 (steroid 5 alpha-reductase 2): (TS25, RNA in situ) PMID:23087175; (TS24, RNA in situ) PMID:23087175; 2 more
- Tdg (thymine DNA glycosylase): (TS28, RNA in situ) PMID:23920106
- Tet1 (tet methylcytosine dioxygenase 1): (TS28, RNA in situ) PMID:23920106
- Wif1 (Wnt inhibitory factor 1): (TS28, RNA in situ) PMID:23087175
- Wnt3a (WNT family member 3A): (TS25, RNA in situ) PMID:21936019

Further genes annotated to more specific terms (271):
4930555K19Rik, Ablim1, Acta2, Actg2, Adgre1, Afdn, Ahr, Aicda, Aip, Akap19, Aldh1a2, Amhr2, Anxa8, Ar, Atf2, Atf4, Atp1b1, Axin2, Bambi, Baz2a, Bfar, Birc6, Bmi1, Bmp2, Bop1,
Brd3, Brd9, Bspry, Btf3, Cd24a, Cd34, Cd44, Cdh1, Cebpa, Cers5, Cic, Cops3, Crabp1, Crip2, Ctnnb1, Cux2, Dcun1d3, Ddr2, Dido1, Dnmt1, Dpf1, Dpf3, E2f6, Eaf2, Ebf3,
Eea1, Efnb2, Ehf, Eif4h, Elf3, Epas1, Epha3, Epha4, Esrrg, Ets1, Ets2, Etv1, Fblim1, Fgf10, Fgf9, Foxc2, Foxf1, Foxk1, Foxl1, Foxp4, Frzb, Fut9, Fzd7, Gata2, Gata3,
Gata6, Gmeb1, Grhl2, Gtf2a1, Gtf3c1, Heyl, Hic1, Hic2, Hivep1, Hivep2, Hmbox1, Hmgb1, Hmgb2, Hmgxb3, Hoxa13, Hoxc9, Hoxd12, Hoxd13, Hs6st1, Hs6st2, Hs6st3, Ikzf1, Ilf3, Irf5, Irf6,
Isl1, Itga3, Itga4, Itga6, Jag1, Kcnk1, Kdm1a, Kdm4a, Kdr, Kif1b, Kit, Klf7, Kmt2c, Kremen1, Krt13, Krt14, Krt20, Krt7, Ldb3, Lef1, Lhx6, Lmo1, Lnx1, Lpxn, Lrp5,
Lrp6, Lsr, Maff, Mafg, Mbd2, Mbd4, Mcrs1, Mef2c, Mef2d, Meis1, Mif, Mlh1, Mpzl2, Msh2, Msx1, Mxd1, Mxd3, Mybl2, Myl9, Myt1l, Ncoa1, Ncoa2, Ndrg2, Ndrg3, Nfatc2,
Nfe2l1, Nfia, Nfib, Nr2c1, Nr3c1, Onecut1, Osr2, Pax2, Pax3, Pdgfrb, Pelo, Phf14, Phip, Phox2a, Pitx2, Plag1, Plxna1, Plxna2, Plxna3, Pms2, Pogz, Pou2af1, Pou3f1, Pou6f1, Prickle3,
Prr36, Ptk2, Qrich1, Rac1, Rgs5, Ring1, Rnf14, Rnf187, Ror1, Ror2, Rorc, Rspo1, Rspo2, Rspo3, Rspo4, Rtn4, Scel, Scmh1, Sema3c, Sf1, Six2, Six4, Skp1, Smarca4, Smarcd1,
Smug1, Snai1, Snai2, Snai3, Sox10, Sox2, Sprr1a, Sqstm1, Srebf2, Stat3, Sulf1, Sulf2, Tacc3, Tbx5, Tcf3, Tcf4, Tcf7, Tet2, Tet3, Tfap2a, Tfdp1, Th, Tjp2, Tmprss2, Tomm6,
Tox, Trim16, Trim2, Trim47, Trim8, Trim9, Trp63, Ttr, Twist1, Twist2, Uchl1, Ung, Upk1b, Upk3a, Usf1, Usf2, Wdr77, Wnt1, Wnt10a, Wnt10b, Wnt11, Wnt16, Wnt2, Wnt2b, Wnt4,
Wnt5a, Wnt5b, Wnt6, Wnt7a, Wnt7b, Wnt9a, Wt1, Zbtb1, Zbtb22, Zcchc14, Zeb2, Zfp326, Zfp445, Zfp467, Zfp532, Zfp639, Zfp64, Zfr, Zim1, Zmiz2, Zmynd8
